H3K27me3_bronchial epithelial cell_hg19_1
Homo sapiens, Harmonizome dataset ENCODE Transcription Factor Binding Site Profiles

Set type: transcription factor binding site profile
Association: gene-transcription factor binding site profile associations by binding of transcription factor near transcription start site of gene in cell line
Measurement: transcription factor DNA-binding by ChIP-seq

Genes (2171):
KCP, APOB, DACT1, ABR, NPAS3, CFAP221, ANKRD18DP, HAP1, LOC375196, GLB1L2, IFITM5, CYP26B1, OPRM1, CD300LG, CACNB4, LOC100132891, GPR50, DLX2, NEURL1, HSPA12B, NTN1, NEUROG1, GPNMB, MATN3, FCGR3A,
AKR7L, MAST4, AJAP1, CCR2, CRY2, GPD1, CHRD, IFNA6, CCR10, BAMBI, MIR124-1, DAB1, AQP4, ARFGEF3, CRH, GRIN2B, MLNR, NPY4R, MAN2B2, MIR3665, DLG5, C1QTNF2, NPY1R, CSDC2, PDE3A,
MIR1224, CACNA1G, EFR3B, DACT2, MAP7D2, BMP7, CYP19A1, PDE1B, KIAA1217, OXGR1, LINC00475, CHST13, KCNS3, DRD4, KL, GDF11, OR2S2, CIDEA, NES, GPR37, CPEB1, IGFBP5, LGR5, SPATA31F2P, NXPH1,
DOK7, AUTS2, CASC15, ARHGAP9, KLHL32, H1-7, CHIA, MAP1B, BNC2, ITPRIPL1, KCNV1, CCL17, KSR2, GABRA4, MMP11, PCDH20, PDE1C, ASPNAT, CLEC11A, NEFM, CILP2, ARHGEF7, ENTREP2, HNF1B, GREP1,
AKAIN1, DLX1, CHST2, LRP2, CRISPLD2, CCNP, OSBP2, GUCY1A1, DCLK2, CNGA3, ASCL4, GXYLT2, MIR106A, FREM1, LRCH2, GFRA2, CMPK2, KIF26A, MADCAM1, LRRC14B, PCDHGB8P, LBH, CD248, NALF1, KLRG2,
ADORA2A, METRNL, DPEP3, MIR4792, MAP2K3, PCDH17, MMP24, KCNH4, BCAN, CHST8, FAM99B, BTNL3, LRATD1, MACF1, EPHA8, EIF4E3, BRINP2, GNG4, FA2H, FOXN4, CHRM2, GNAZ, IL17D, EIF4E1B, FBXO3,
NECAB2, ARHGEF15, DCHS2, PLPPR1, AGTR1, CHRNB2, GNG2, CHRNA3, HS3ST6, ATP1A2, C1QL1, APC2, MOGAT1, GAS7, BRINP1, CGREF1, CELA1, NRG2, HCRTR2, LRTM2, PAPLN, KCNJ6, MILR1, OTOP2, MIR1247,
BHLHA9, ADAMTS5, NPY, LRRC32, BLVRB, CDH6, IGDCC4, CHRDL2, EGFL6, CYP2A6, GHSR, MGC2889, MGP, ATP1A3, ARMH4, DGKI, HOXB13, HCRTR1, NTN3, DUSP9, BCL2L10, NPNT, DAPK1, LOC100287792, APCDD1,
LMF1, PCDHGA10, MIR20B, CGNL1, NMUR1, CKM, BRSK2, C10orf53, BAALC-AS2, GDAP1L1, MARCHF1, MESP1, GNAT1, KCNA4, EMX1, MIR3663, F2R, PCDHB1, CDH8, B3GALT5-AS1, BTNL8, KLHL34, MAST1, COL26A1, FUCA1,
LSP1, AIPL1, KCNJ10, EGR2, GALNT16, MAP1A, CMTM8, ENTPD2, GSC2, CLDN11, DACT3, NMU, NIM1K, ELAPOR1, MT1JP, C1orf115, FCN3, LINC00163, KLF2, ATOH1, ADAMTS7, KRTAP9-9, DPT, PCDHGA1, ADCYAP1R1,
DAAM2, LDLRAD4, MSX2P1, CYP3A4, GAB3, FEZF1, GPR62, KLF15, MEGF11, OTOF, NWD2, APOC3, MNX1, MIR4787, KCNA5, MCHR2, ELF3, HCN2, PAQR9, MARK2P9, GRID1, COLGALT2, GPM6B, HOXA1, HCK,
HMGCLL1, IGF2BP3, CACNA1D, MT1H, HTR1B, MIR618, NXPH3, PCARE, BRD3, OPCML, MYO3A, CHD5, HECW2, CNN1, NODAL, CHSY3, KLK12, ADGRA2, CLDN9, MIR4526, GDPD5, BTLA, AIFM3, EPDR1, BST1,
FBXL16, CHRNB1, KRTAP5-5, MIR4801, LOC100129534, DPP6, B4GALNT4, PZP2P, MIR663A, FOXL2NB, CALHM6, ASIC2, BRSK1, KCNJ12, PDE2A, HES7, NUP210P1, ERICH3, NKX6-2, ODF1, LSAMP, HAMP, ART1, JPH4, CNTNAP5,
CYP4F22, IQSEC1, ISL2, ANXA2P1, FBXL15, GPR149, FGF19, DOCK3, MIR551B, OBSCN, TLCD3B, ENPP2, ADRA1D, CCL16, GPR83, MRGPRX2, MIR206, GRIK2, IGFN1, CSPG5, MRGPRE, LRFN5, CERKL, CHN2, FEZF2,
FAM135B, GALR3, CIMIP1, CREG2, GPR158, MYOZ1, MIR1246, LEP, NUP210, CACNA2D2, FBP1, ENPP5, KIF17, HHIPL2, MIR9-1HG, FOXD4L1, KIT, HTR6, GPR6, MYH11, HOXC12, ANKRD27, EHBP1, NRIP3, ELANE,
CALCB, CDHR1, DDX25, NGFR, CPAMD8, ADRA2C, EFNA2, IGFL1, AMIGO1, HEPACAM, HOXA13, PAX9, CLRN2, MEGF10, PABPN1L, CYP1B1, KLHDC7B, PANX2, CXCL12, LOC339166, IFNA22P, IFNA5, KCNK17, ACSF3, CBX8,
SLC60A1, EMID1, HRK, ATP6V0A4, GPR88, LINC01551, HEYL, MAPRE3, CDH18, COL6A5, DPYSL2, MMP1, CHST6, GFI1B, CD83, C1QTNF1, DTX1, LOC283731, LRP3, NKX2-5, ARVCF, IL17RB, GREM2, CTLA4, DGCR6,
ANO1, AHSP, CD48, COL2A1, GPR37L1, HBA1, GDNF, COL6A1, CDX4, KLK10, OXR1, HNF4A, EPO, GPR61, LPL, C2CD4C, EGF, C1orf87, DUSP3, ANO5, C20orf203, IGSF9B, DNER, PANX3, HMGA1P7,
CPLX2, CDH15, LINC00028, KCNC3, FLRT1, NKD1, ATF3, PLPPR5, GDF1, GUCY2D, KCNE3, B3GAT1, NMBR, EXOC3L4, CA4, NAT16, IL6, GRIK1, HMX2, HLX, AR, ASGR1, MIR129-2, MIR646HG, CRHBP,
C1QTNF4, ACSS3, MUC12, LOC400620, FBLN7, HDAC9, NHSL2, FAM43A, LIN28B, CRCT1, C12orf42, NSUN7, JAKMIP2, MDGA1, INTS4P1, ATP10A, ATP8B2, DLGAP1, GALR2, PDIA2, IVL, FOXD4, DBNDD1, ATP2C2, CA14,
BTC, NAALAD2, IFNB1, ABCC8, BEND4, FZD2, A1BG-AS1, DGCR5, GRWD1, C14orf39, LY6H, BMI1, ACOXL, CHRM4, ADAMTS9-AS2, B3GNT7, IL17REL, CITED1, ACAN, GRM2, ABRA, HAS1, MIR9-2, EN1, LOC285484,
GLIS1, CRACDL, CLDN3, LRRC3C, HDC, AATF, PCDHGA5, LCE2A, EFHD1, LCN15, IL13, HOXB3, MAPK4, FAM181B, ATP2A3, MIR4666A, PDE10A, MT1A, NKX3-2, CFAP91, CRISP2, LOC100132146, EPHA4, GRIA2, CHST1,
ADCY8, LINC00229, CENPV, GLRA1, ATP8B4, MIR18B, IGFBP3, BARHL1, MIR137, COL12A1, KREMEN1, AFF2, ARHGAP6, LCN10, KCNIP3, CD7, ANGPT4, IHO1, NOVA2, OCLN, ADAMTS20, PDGFB, GNG13, C11orf96, ELMO1,
GBX2, HOXA4, KCNK10, ALK, FOXB1, MGARP, MOGAT3, HAPLN4, FRMPD1, HRH2, ACTN3, CARTPT, FAM81A, NR1D2, CRMP1, GLS2, NTSR1, CA9, EEF1A2, ANPEP, NXPH4, GARIN1B, MCTP1, EBI3, LHX8,
NPHS1, COL4A3, MIR3960, OLIG3, NEFL, EML5, ABCA17P, MIR3910-1, FOXE3, IGFL4, FAM20B, CARMN, MOS, LTK, KLK4, CEND1, MYOM2, APCDD1L, GDF10, CHRNA7, NUTM2F, ESM1, LOC146513, GAPDHS, LOC440461,
GATA5, KRTAP5-1, EXTL1, KCNF1, ELAVL4, COL9A3, PLAAT1, GPR156, CR1, KIF5A, MIR1181, GPR27, GPAT3, HTR1A, LRAT, MIR7-2, HAND2-AS1, KLK2, MAL, DUSP15, CARNS1, C2orf72, CNTNAP2, PCDH19, CNTN4,
GNG8, ALG11, COL6A2, GNG7, LOC392232, ANKRD19P, CADM3, IGFBPL1, KIF25, CLIP2, GPR84, CABP7, ANKRD20A2P, KRTAP9-1, MTMR7, IGDCC3, EBF2, EPOR, IL1RAPL2, LIMCH1, CYP2J2, GJA4, ALKAL1, L1TD1, GUCY2EP,
CNFN, CDH16, CBLN4, GATM, IGFBP1, CYP17A1, NR3C2, NPR1, BACH2, IRF4, CACNA1E, IRX1, NPBWR1, ELOVL3, LCE1A, CERS1, KCNA1, MSI1, GHRH, C8orf34, ASPDH, CACNB2, PALM3, IL21R, HEBP2,
CD38, DNASE1L2, METTL24, OR6Q1, ATP6V1C2, LRRC26, CIMIP2C, OCA2, HRH3, GLP1R, FMO5, CRTAC1, FRRS1L, OLIG2, APBB1, OR6C3, GJC1, GRIK1-AS1, MGC12916, CCDC146, FAM110B, MIR4321, TMEM266, JAKMIP1, GALNT10,
CSF3R, GIMAP8, C14orf132, CFAP90, ANKRD63, COL24A1, MFSD2B, CHRNA2, ALMS1P1, GFPT2, DCC, MT3, ARHGAP20, LCE3D, GNAO1-AS1, KIRREL3, BOC, CLEC1B, MIR3659, FAM184B, MYLIP, LMOD1, ADGRD2, FAM174B, ALPL,
MEOX2, MATN2, NID2, NEUROD2, MYCL, FBLL1, CD72, CD37, ALX3, MAFG, NETO1, KLF14, NKD2, BAIAP3, MIR4500HG, GPRASP2, CRACR2A, C11orf87, LHX1, PDE4B, ETNPPL, GCM2, CCL18, MIR3687-1, MGAT5B,
LMX1B, LOC389033, EN2, LINC00273, DPYSL5, CYP27A1, NR1H4, HOXD10, HGF, BEND5, LOC63930, LOC400548, OLFM2, CBS, BOLL, GFRA3, KLHL1, MIR1179, FNDC5, CNTFR, GPR101, MAP6, DRGX, CGA, FAM13C,
EPHA6, OTP, KRT222, AIF1L, NPSR1, C1orf141, DIO3, COLCA1, MIR4318, KCNIP4, LHFPL3, KCNK3, HERC5, POPDC1, CAMKV, NRG1, GDF9, MMP25, CHN1, CYP4F2, IKZF1, OVOL1, MIR2682, MEIOC, PDGFRA,
LOC728392, EPB41L3, NCAM2, PCSK6, CDH4, GFER, INSM1, KCNH7, MME, CTNND2, FBN2, NRIP2, TAMALIN, PCDHGB2, DGKZ, DAPK2, CBLN1, NPPC, KCNQ4, COL19A1, NPHS2, CDK15, OSBPL5, PAX4, LOC644172,
LAMP5, GALNT15, BARHL2, NFE2, DSCAML1, ADAM23, CASR, IRS4, LOC100506688, CD69, CFAP276, FAM78B, FCRL3, CRYBA2, ARHGAP44, MUC20, EDIL3, GRIN3B, LZTS3, CALCA, DUSP26, ELAVL2, MGAT4A, FREM3, LONRF2,
ABCB4, KCNMB2, GUCY1A2, FAM20A, ASB4, CSF1R, NGF, LCE2C, PCDHGA12, GSC, DEFB134, AVPR1B, ISLR2, NFASC, LINC02872, CCDC38, CLIC6, GALR1, NPTX2, LHFPL4, DLK1, STUM, B3GAT2, LOXL4, ATP1B1,
PDE8B, PVALEF, KIRREL2, CADPS, NACAD, ACTL6B, MINAR1, HEY2, HTR2A, MUC5B, FAM171A2, LMTK3, DLG3, PABPC4L, CCR7, DDC, EMX2OS, DNMT3B, GFRA1, MYCNOS, ATOH8, NPTXR, NPAS4, MEGF8, MAN1A1,
EGR4, PCDHAC2, DPY19L2P2, ONECUT2, FXYD6, FSTL4, ADAMTS17, FAM43B, BHLHE41, CYP2E1, DEFB127, ITGB3, HMX1, HS3ST3B1, KCND2, AVPR1A, DYDC1, DBX2, C1QL2, CLEC14A, DMRT1, GPRIN3, LINGO3, HELT, HJV,
GDF6, LRRC73, COL27A1, GSG1L, EPX, APBA1, CKB, FOXD1, ADGRL1, FOXI3, HBA2, MAD2L2, ATP1B2, FAM3B, GFI1, DOK5, ARHGDIG, ANKRD20A3P, ACOT12, DIPK1C, MVB12B, MIR99AHG, FAM222A, E2F2, LMTK1,
KRT72, ARID3C, MYO15B, C1QTNF5, ANKRD55, ONECUT3, DACH1, RIPOR2, KIAA0319, NKAIN3, LCE3A, NEGR1, AQP5, IGF1, PALM2AKAP2, KIF1A, ANKRD33B, FOXC1, C5AR1, HDAC5, FAM229B, LOC145845, LIN28A, LCE6A, LHX6,
KNDC1, ITPKA, PLPPR3, ADGRG2, CCDC181, HTR3E, HPCA, PCDHGB7, CLEC4GP1, FLT3, NKX2-6, KCNA7, KCNG1, NKAIN1, C9orf152, FAM47E-STBD1, FXYD7, INA, OTOP1, NLGN1, ATXN7L2, ANO3, PARM1, MIR3131, MSX2,
COL9A2, MOGAT2, EML6, HLF, MAST3, CDH2, COX6B2, FUT9, MGC16275, IGFL2, MSC, ISLR, ITIH5, OR51D1, CMKLR1, ACO1, CYP1A1, INPP5J, DEFB129, MOXD1, MYOCD, ADAMTS2, C3orf70, ESX1, KLK11,
BMP1, KCNJ4, MYH14, POU2AF3, ADCY2, ATP7B, DKK2, CHAT, DPY19L2P4, DUOX2, KEL, AVP, ISM1, KLHL40, FGF17, KNCN, GRIN1, GADL1, ACSL6, ARPP21, P2RX7, CPZ, FAT3, ANO7, KCNK4,
NKX2-3, DOC2A, KCNK5, NKX1-2, MIR4314, KCNQ2, GABRA5, C1orf159, EMILIN3, C7orf57, ECRG4, ADAMTS16, CALY, KLK1, FLT1, EFCC1, DOC2GP, MYBPC2, FGF14, FGF20, C1QTNF12, LRP1B, HTR2C, LIN7A, NOC3L,
MAPRE2, MT1G, ADIG, ADAM30, IL27, ELFN2, GPC5, GABBR2, LMO1, PAK5, CHGB, HBM, ECE1, LINC03042, GP5, KAAG1, C16orf89, DGKK, NMNAT2, PLPPR4, IL12A, CCBE1, FBXL21P, LINC00466, LUZP2,
HES3, NPPB, ADAM33, PAX7, MGAT3, TMEM121B, JAM3, HBZ, NRROS, FZD7, INSYN1, DOCK11, CNPY1, ESYT3, IL10RA, GABRB2, FNDC1, GATA2, CLEC4G, PGCKA1, KCNQ3, GRIA4, DSCR10, GAD1, ITGAL,
ILDR2, NBEA, ADAM11, CELSR2, MYCN, NR2E1, ELMOD1, NDST4, FMO1, LKAAEAR1, GSX1, KCNA6, CERS4, PAPOLB, ASXL3, GYPC, CLEC4E, EOMES, MYRF, BSN, COMP, ISM2, MIR9-2HG, IL7, FSCN2,
CACNA1A, KCNK9, MYLK, MIAT, EPHX3, LONRF3, ACVR1C, AGBL4, B4GALNT2, CNR1, DMRT3, NLGN4X, CBY3, ERICH6B, ATP8A2, CD244, PCDH8, GAL, LOC643387, ECEL1, COCH, KDR, PALD1, GIPC2, IGF2BP1,
FLNC, KISS1R, GSX2, NID1, CCDC85A, HCG26, CAND2, HAND2, ALOX5, DGKG, ADGRB1, LRRC71, KCNH2, GPR12, CSMD3, OLFML2A, NRK, MEDAG, FREM2, KCNH8, P4HA3, ENPP1, KRTAP5-2, CRABP1, FAM151A,
COLEC12, LRRFIP1, HPN, GRIA3, CALB1, NPDC1, LAMC3, ADAM19, KCNJ9, COL1A1, FZD9, MRGPRD, MIR1-1HG, CDX2, ENO2, LHX4, P2RX5, ADCYAP1, AIRE, NPY2R, KCTD8, PGGHG, NBPF7P, CPT1C, ATP12A,
MAN1C1, LCNL1, NTM, DYSF, ACP7, CTXN2, CASP12, ARHGAP31, LOC100129924, LINC00327, CACNA1B, MIR3185, NOXO1, GATA3, CHAD, CD200, LRRC25, IL17C, CER1, PCDH10, GAD2, CLDN5, ELAVL3, TAFA5, EPHA3,
ELN, KCNJ3, CDK5R2, HELB, FBXO41, CPNE9, LOC729911, PDE6G, IFNL1, FABP3, EPHA5, ACVRL1, C1R, ESAM, PDE4DIP, MGC45800, NELL1, P2RX5-TAX1BP3, IRX6, LOC284395, AMER2, FERD3L, CXCL14, DUSP18, PALM,
CA3, ASIC3, BHLHE23, KIAA1549, ID4, BASP1-AS1, OLFM1, GABRD, C1QL4, COL5A1, HS3ST4, CELF6, JAM2, FOXE1, COL23A1, KY, KCNN1, LCE1D, DOCK2, ACAP1, LY6S-AS1, FFAR4, MGA, MCHR1, LHX3,
KCNB2, LORICRIN, ACTN2, HCRT, HAS2-AS1, OTOP3, NEUROG2, HTR3C, PAX6, ACSBG1, CLPS, MEF2B, PACSIN1, EMX2, HTRA3, MT1M, GPM6A, CPLX1, ALX4, DLX6, EGR3, KCNJ11, DMGDH, PCDHB8, DOCK10,
HES6, C10orf71, MIR670, FGF1, B4GALNT3, MIR9-1, LOC100126784, KIRREL3-AS3, FGF18, CCDC178, LINC00092, P2RX2, MYB, LRRC38, NTF3, AMBP, CA8, NOL4, GAS1, CD8A, MEGF6, FGF2, MTNR1B, PRECSIT, ADGRA1,
IL6R, LRRTM3, GRIA1, MGC15885, INSL3, ABO, CELF3, NDRG4, IQCF4P, LRRC43, PADI2, LRRN4, LYPD1, ADORA2A-AS1, LAMA1, MIOX, PAQR5, GPR4, MRAS, MIR3648-1, BCL2L14, DDN, CCDC140, GPR25, CLSTN2,
CDHR5, NMRK2, FLJ16779, GNGT2, BATF3, COL21A1, GOLGA7B, KCNMB4, MFSD6L, GRIN2D, NEUROG3, HCN1, KCNK15, CCDC110, NEFH, LOC643923, AGAP7P, L3MBTL1, MIR1253, DPP4, KLHL35, CREB3L3, FAM131B, ITGA8, HOXA11-AS,
PCDHGC5, CPXM1, ADAMTS19, BDNF, CNTN6, NOS1, MPPED2, ITM2C, CPLX3, NPM2, IFNA2, HMGCS2, MAFA, JPH3, FLT3LG, CA7, HSPA2, FZD10, MPPED1, DPF1, ODAD2, LOC145837, IHH, ATP6V0E2, DRD2,
MST1L, ASCL2, FAM120A2P, PAPPA, KCNN2, EPHB1, BMP8A, GABRQ, CPNE5, ADAMTS18, ANO2, EMILIN2, ADAMTSL3, CCR5, CACNG8, ADAMTS10, MKX, DLL3, CPNE4, MMP9, NPTX1, HLA-DPB2, HECW1, NICOL1, IGFALS,
PDGFRL, MLLT10P1, HPSE2, NPR3, MAPKAPK2, ARX, LRRTM1, GPRIN2, MYF5, NFAM1, CDH7, GRP, EBF1, GGT7, FAM110D, BHLHE22, EPPIN, DPYSL4, ADAMTS4, GRIN3A, CA10, NFIC, LOC100287846, CHGA, IGSF21,
AJM1, BRINP3, PDE4A, NPC1L1, CCNF, KCNG4, CBLN2, HBD, LRRN1, MCF2L2, KAZN, CACNA1C, MIR4793, CCDC177, A4GNT, CYP2B7P, GLDC, GIPC3, NKAIN2, NREP, NKAIN4, OPRD1, ANGPTL2, CABLES1, LOC283856,
CAMK4, CHRND, LRRC4C, MIR4281, KBTBD11, BSPRY, HTR5A, BTN1A1, ENDOV, LOC100289656, MAPK8IP2, DIXDC1, KRTAP5-9, PCSK2, CADM2, LRFN2, MIR4488, MIR3910-2, NRG3, AMN, ATCAY, INSM2, GDF7, ANKS1B, GALNT13,
GFRA4, BCL6B, PAX5, MATK, KREMEN2, CCDC42, PBK, C10orf67, COL4A4, DRAXIN, FOXD3, DDIT4L, IL22, MYOD1, GRIK5, DTNBP1, CISD3, ESRRG, BICDL2, LYSMD2, AK5, GBX1, CCDC170, FZD1, HOTTIP,
KCNN3, CACNA2D1, FXYD6-FXYD2, PCDHAC1, F13A1, OR2AG1, LINC00207, NRN1, CELF2, OTX2-AS1, HAS2, DNAI2, ANKDD1A, DRD1, CYS1, MDGA2, HOXB2, GPR63, HPCAL4, FBN3, FMO6P, MLXIPL, CACNG6, FOXF1, DUOXA2,
LRRC3B, CDX1, HUNK, COL25A1, BCL2, CDH22, CACNA2D3, IL1R2, HAPLN1, CALCR, LOC644838, BSX, MT1B, C3orf36, NRCAM, MIR9-3, IL11, GCGR, ACHE, CHDH, OTX2, ADRB1, LINC02716, AMPH, ANKRD34C,
GRM7, CNMD, MARCHF11, KHDRBS2, EPHA10, ECEL1P2, FMNL1, POPDC1-AS1, KIAA1755, CSMD1, CHL1, NDUFS2, F5, NKX6-3, ALOX15, CNNM2, RUBCNL, MIR19B2, DEGS2, EBF4, GBGT1, MIR3621, NEURL3, LOC100294362, CIROZ,
CDC37, EXOC3L2, DPYS, HHIP, LOC389332, L3MBTL4, AFF3, CADM4, CCK, SHISAL2A, GABRB1, CCKAR, PCOLCE2, LGR6, CAMK2B, GPC3, KLHDC8A, MIR124-2, MIR568, ARID5A, SYNE3, DCHS1, KCNQ1DN, DACH2, ALX1,
GATA4, MPO, NPY5R, IGSF10, MIR4772, LINC02381, CDO1, KCNC1, ELAPOR2, CIMAP1A, CTHRC1, ASTN1, CFAP100, LRRN4CL, MUC4, TMEM132E-DT, IL11RA, GJD2, ATP9B, DOK6, DES, MIR3529, BHMT2, GMPPA, LOC100499484,
CYP24A1, CACTIN-AS1, ABCG4, LRRC75A, SHISAL2B, FAM186B, CNTNAP1, KLHL33, MANEAL, CNTN5, KCNE4, CCDC184, OSR1, ACTC1, CPXM2, LYZL6, MYBL2, C8orf33, DIO3OS, DIPK1B, INPP4B, CPNE7, ABI3, CACNG4, NOTUM,
EYA4, CHST5, ANK1, CMKLR2, FARP1, PCSK1, ERICH5, MIR1260A, ADCY5, ITGA4, KCNC2, OR5AU1, DHRS13, NPFFR1, LTF, CPVL, FAM138B, GKN1, CREB3L1, ADD2, ASIC4, ONECUT1, GPR176, EPS8L3, FOXC2,
ARHGEF40, CBX7, FGF10, FBN1, LINC00310, GJA3, MIR609, CHIT1, NOVA1, KCNH1, NKX2-4, GABRA2, CAMK1G, ASRGL1, DPF3, INSR, LOC286189, ADAP1, CYP4Z1, NCALD, ADARB2, ALKAL2, GRM3, NINJ2, GAP43,
LOC338963, FAM171A1, BMP3, PAX3, CCER1, LHX9, CRX, ACSL1, NCAN, NDRG2, ADRA2A, GNAO1, GPR160, MSLNL, DIRAS2, CLVS2, CCDC185, ASB2, AGT, NLGN2, LOC643201, TAFA2, ICOSLG, LPO, CCKBR,
OXTR, ABHD1, PDE9A, HOXA2, TAFA4, LINC01558, CXXC4, NKX6-1, GRIN2C, HSF4, CR2, CAMK2A, GPR179, KCNH3, MAFG-AS1, NDNF, MSMB, LRRC4B, OPRK1, CCDC180, DYDC2, IQGAP2, LOC253573, MYF6, JCAD,
FMN2, CYFIP2, DBX1, NR1I3, GABRB3, CDON, LOC653486, LCE2D, FLJ43879, GPRC5B, HEPACAM2, ERBB4, AMDHD1, TEKTL1, KRT4, MCF2L, CLDN4, FAM162B, HOXD3, NGB, CPED1, B3GALT1, FBXO39, ADCY1, KDELR3,
NPW, CEACAM4, NEUROD1, KCNA3, EGFLAM, CYP2W1, COL15A1, CNIH3, IFNA14, DCTN2, CH25H, GRM5, NCMAP, LYPD6, IL10, PLAAT5, HOTAIRM1, P2RY6, CCR9, BEST2, FEV, C2CD4B, CPN1, NCAM1, PCP4L1,
BAALC, GAS2, CTRB2, ADAMTS14, COXFA4L2, MIR190B, FOXG1, CNRIP1, EPC2, GRIK3, CCDC63, FXYD2, HTR1E, CNNM1, NTRK3, EFNB3, NRXN1, ETV7, BEGAIN, NTRK2, NOTO, KIF7, DRD5, CNKSR2, LOC440896,
ARNT2, LGI2, KCNK12, ADAMTS8, ATP2B2, LOC151174, CDKN2A-AS1, LVRN, CEACAM8, LAYN, INTS8, FOXI2, LOC284798, ERN2, C1QL3, ADIPOQ, GPR162, MIR3117, DLX6-AS1, LGI3, CD70, LDLRAD1, ASTN2, MAFB, CFAP97D1,
GATA6, DCD, MATN4, GALNTL6, MAPT, FRZB, HPDL, TAFA3, EPPIN-WFDC6, LOC100507472, LEF1, MIR663B, NHLH2, KIF12, LOC100129620, FAM163A, ANKRD34B, CALML5, LINC00473, FOXN1, DCLK1, LHX5, ABCG2, ELOVL2, ITGA9,
AXIN2, MFRP, ART5, CYTIP, MASP1, AMER3, GALNT9, PCDHB18P, ITGA11, LRRN2, AQP4-AS1, FOXA3, GLIPR2, GAL3ST2, CXCR4, CHRM1, C3orf80, MMP16, PAX1, IQSEC2, KANK4, ADGRB3, MIR124-3, LOC401463, FLT4,
NR0B1, ALDH1A2, FOXF2, ADGRD1, DEUP1, GASK1A, NPAS1, CLEC2L, DLX4, CYP4A11, CCDC69, MAP3K15, FGF3, PCDHGA11, FAM153CP, DHH, EFNA3, DIRAS1, MIR1258, GRIN2A, IGF2, DNAJC22, PAMR1, KRT81, C5orf52,
MYRIP, MMP23B, FRMD3, CFAP74, KRTAP9-3, PCDH18, B4GALNT1, HCN4, HAND1, MPP2, MIR4783, EFCAB9, FLJ22184, EPHA7, LINGO1, NECAB1, AMH, GRM8, ATXN8OS, COX4I2, ADAMTS12, MED12L, OSR2, DCSTAMP, PHF24,
CASKIN1, GAL3ST3, EBF3, MPL, AMHR2, CABP1, LINC02875, GMNC, GRID2, FAM149A, NOS1AP, PRXL2A, LOC100130417, BMP8B, FAM124A, IRX4, EEF1DP3, IQUB, CCDC136, HS6ST3, APBB1IP, EGFEM1P, FGF4, CAMK1D, MIR2276,
ALKBH3, ADAMTSL1, BARX1, TSPOAP1, DLL4, CACNA1H, NLRP6, FANCE, CTSL3P, LINGO4, GREM1, NCCRP1, ALOX12B, NKX2-2, NEXMIF, FIGLA, KLHL14, MEIS3, LRRC10B, DLX5, ANKRD30BL, FADS6, PDE3B, EVX1, KRT18P55,
MT4, CYP26A1, NXPH2, AGAP2, ADRB3, HOXD1, IRF8, NBPF1, HSD11B2, C1orf94, GRM1, BMP4, ABHD12B, BPIFB3, LGALS2, MIR4302, CCIN, FGF13, GAREM2, FOXB2, CDH23, FBLN5, ASCL1, LHCGR, KIF5C,
GABRA1, CYP26C1, NKX2-1, ARHGAP22, KCNJ8, NFATC2, BMP6, HIF3A, OLIG1, CIITA, GLDN, DUSP8, FOXL2, HS3ST3A1, CWH43, CMTM2, HMX3, ASIC1, BSN-DT, ADRA1A, KCNK13, ADAM22, CRMA, ATRNL1, ERG,
GREB1L, CHP2, HSPA12A, PCDHGB3, ANKRD36BP2, ADAP2, PAX6-AS1, CRLF1, HAAO, MCOLN2, KCNS2, OXT, GNA14, ARL5C, LBX1, COL14A1, MEIOB, CRYGN, LOC728989, MMD2, COL11A1, ABCA3, LMX1A, GPC6, CSMD2,
KCNG3, MIR802, HOXA11, MIR4780, HFM1, IKZF3, ABCC4, BHMT, ACTA1, LOC200726, MSX1, CD34, NT5C1A, MCF2L-AS1, MIR1257, BEAN1, CELF4, CBX4, DMRTA2, FANK1, DNAH2
